Organism: Homo sapiens
Source: MSigDB 2026.2.Hs, GO biological process

Members (6):
TBCA, TBCB, TBCC, TBCD, TBCE, TBCEL

Gene set: GOBP_POST_CHAPERONIN_TUBULIN_FOLDING_PATHWAY
post-chaperonin tubulin folding pathway
Exact source: GO:0007023
